Organism: Drosophila melanogaster
Source: FlyEnrichr library GO Biological Process GeneRIF Predicted zscore
Set type: genes predicted for the term from their co-expression with genes already linked to it

Genes (80):
- hang (hangover)
- Gclc (Glutamate-cysteine ligase catalytic subunit)
- lola (longitudinals lacking)
- cno (canoe)
- shot (short stop)
- E(bx) (Enhancer of bithorax)
- east (enhanced adult sensory threshold)
- Kdm5 (Lysine demethylase 5)
- AdamTS-A (ADAM metallopeptidase with thrombospondin type 1 motif A)
- spok (spookier)
- Asx (Additional sex combs)
- scrib (scribble)
- PDZ-GEF (PDZ domain-containing guanine nucleotide exchange factor)
- stx (stuxnet)
- rno (rhinoceros)
- tgo (tango)
- Wnk (Wnk kinase)
- shn (schnurri)
- jhamt (juvenile hormone acid methyltransferase)
- skd (skuld)
- RhoGEF2 (Rho guanine nucleotide exchange factor 2)
- chif (chiffon)
- Pcl (Polycomblike)
- Ubr3 (Ubr3 ubiquitin ligase)
- ouib (ouija board)
- Lrrk (Leucine-rich repeat kinase)
- Dab (Disabled)
- EcR (Ecdysone receptor)
- gig (gigas)
- Bruce (BIR repeat containing ubiquitin-conjugating enzyme)
- nej (nejire)
- tay (tay bridge)
- tor (torso)
- Scm (Sex comb on midleg)
- lilli (lilliputian)
- Sec16 (Secretory 16)
- Gug (Grunge)
- fs(1)h (female sterile (1) homeotic)
- psq (pipsqueak)
- Npc1a (Niemann-Pick type C-1a)
- GstE14 (Glutathione S transferase E14)
- Ir41a (Ionotropic receptor 41a)
- Mrtf (Myocardin-related transcription factor)
- phtm (phantom)
- Plc21C (Phospholipase C at 21C)
- DAAM (Dishevelled Associated Activator of Morphogenesis)
- Cyp6g2 (Cytochrome P450 6g2)
- pyd (polychaetoid)
- par-1 (par-1)
- Msp300 (Muscle-specific protein 300 kDa)
- CycT (Cyclin T)
- larp (La related protein)
- mask (multiple ankyrin repeats single KH domain)
- dom (domino)
- Jarid2 (Jumonji, AT rich interactive domain 2)
- zld (zelda)
- H (Hairless)
- kis (kismet)
- Tlk (Tousled-like kinase)
- Dys (Dystrophin)
- raptor (raptor)
- Pc (Polycomb)
- cic (capicua)
- wts (warts)
- Atg17 (Autophagy-related 17)
- anchor (anchor)
- apolpp (apolipophorin)
- Taf4 (TBP-associated factor 4)
- Chd1 (Chromodomain-helicase-DNA-binding protein 1)
- enok (enoki mushroom)
- Nup153 (Nucleoporin 153kD)
- Sos (Son of sevenless)
- Hs6st (Heparan sulfate 6-O-sulfotransferase)
- Gad1 (Glutamic acid decarboxylase 1)
- osa (osa)
- Sik3 (Salt-inducible kinase 3)
- BRWD3 (BRWD3)
- Nf1 (Neurofibromin 1)
- Start1 (Start1)
- spen (split ends)

Set: protein hydroxylation (GO:0018126)
